Organism: Mus musculus
Source: Mouse Genome Informatics, Mammalian Phenotype annotations of single-gene genotypes

Genes whose perturbation gives this phenotype (2):
- Csgalnact1 (chondroitin sulfate N-acetylgalactosaminyltransferase 1): Csgalnact1<tm1.1Migar>/Csgalnact1<tm1.1Migar> PMID:30459452
- Marcks (myristoylated alanine rich protein kinase C substrate): Marcks<tm1Pjb>/Marcks<tm1Pjb> PMID:8922669

Phenotype: abnormal scalp morphology
any structural anomaly of the soft tissue envelope of the cranial vault that extends from the external occipital protuberance and superior nuchal lines to the supraorbital margins; it consists of 5 layers: the skin (and head hair), connective tissue, epicranial aponeurosis, loose areolar tissue, and pericranium; the first 3 layers are bound together as a single unit that can move along the loose areolar tissue over the pericranium, which is adherent to the calvaria
Identifier: MP:0030178
Parent terms: is a abnormal head morphology
